iModulon: FecI
Species: Escherichia coli K-12
Database: iModulonDB, PRECISE 278
Regulator: FecI
Function: Ferric citrate transport
Category: Metal Homeostasis
Method: independent component analysis of RNA-seq profiles; genes with weights of opposite sign move in opposite directions

Genes (10):
- fecA (ferric citrate outer membrane transporter): weight +0.243
- fecB (ferric citrate ABC transporter periplasmic binding protein): weight +0.208
- fecC (ferric citrate ABC transporter membrane subunit FecC): weight +0.190
- fecD (ferric citrate ABC transporter membrane subunit FecD): weight +0.156
- fecE (ferric citrate ABC transporter ATP binding subunit): weight +0.140
- efeO (Fe(2(+)) transport system protein EfeO): weight -0.132
- efeB (heme-containing peroxidase/deferrochelatase): weight -0.121
- b4490_2: weight -0.120
- ubiC (chorismate lyase): weight +0.115
- entB (enterobactin synthase component B): weight +0.086
